# Alcohol Drinking

Organism: Homo sapiens
Source: Harmonizome dataset dbGAP Gene-Trait Associations
Set type: trait
Association: gene-trait associations curated from genetic association studies
Measurement: genetic association by data aggregation from genome-wide association and other genetic association studies

Behaviors associated with the ingesting of alcoholic beverages, including social drinking. (Experimental Factor Ontology, EFO_0004329)

Genes (22):
SGCD, HECTD4, CCDC63, MYLK, OAS3, FLT1, ADD1, CCDC14, JPH1, LPP, CCNB1IP1, PARP2, CCDC91, NFAT5, MOB3B, TSHZ2, ZC3H7A, GDA, MGAM, CARD8, SIK3, MASTL
